Desmosomal cadherin
Homo sapiens, Harmonizome dataset InterPro Predicted Protein Domain Annotations

Link: https://www.ebi.ac.uk/interpro/entry/IPR009122
Set type: protein domain
Association: protein-protein domain associations by sequence similarity to domain signatures
Measurement: association by computational motif search

Genes (7):
- DSC1 (desmocollin 1)
- DSG2 (desmoglein 2)
- DSC2 (desmocollin 2)
- DSC3 (desmocollin 3)
- DSG1 (desmoglein 1)
- DSG4 (desmoglein 4)
- DSG3 (desmoglein 3)
